B cell, Decidua
Homo sapiens, CellMarker 2.0

Cell Ontology: CL:0000236
Papers: The Immune Atlas of Human Deciduas With Unexplained Recurrent Pregnancy Loss. Frontiers in immunology 2021 (PMID 34168655)
Tissue: Decidua
Condition: normal

Marker genes (3):
- MS4A1 (membrane spanning 4-domains A1): experiment (PMID 34168655)
- CD79B (CD79b molecule): experiment (PMID 34168655)
- CD79A (CD79a molecule): experiment (PMID 34168655)
